GO term: mRNA cleavage factor complex
Species: Candida albicans SC5314
Database: Gene Ontology annotations
Description: Any macromolecular complex involved in cleavage or polyadenylation of mRNA molecules.
Identifier: GO:0005849
Parent terms: is a nuclear protein-containing complex
Child terms with annotated genes: mRNA cleavage and polyadenylation specificity factor complex (10)
Aspect: cellular component
Evidence codes: IBA biological aspect of ancestor

Genes annotated directly (2):
- CAALFM_C205910WA (uncharacterized protein): part of, IBA
- CAALFM_C601920CA (uncharacterized protein): part of, IBA

Further genes annotated to more specific terms (10):
- CAALFM_CR08900CA (cleavage polyadenylation factor subunit)
- CAALFM_C502480WA (cleavage polyadenylation factor subunit)
- CAALFM_C111090CA (cleavage polyadenylation factor subunit)
- CAALFM_C101850CA (uncharacterized protein)
- CAALFM_C402430WA (cleavage/polyadenylation factor CFT1)
- SSU72 (RNA polymerase II subunit A C-terminal domain phosphatase)
- CAALFM_C303260WA (cleavage polyadenylation factor subunit)
- CAALFM_C112950WA (uncharacterized protein)
- CAALFM_C206230WA (cleavage polyadenylation factor subunit)
- CAALFM_C700780WA (RNA-processing protein)
